negative regulation of signaling
Gallus gallus, Gene Ontology annotations

Any process that stops, prevents, or reduces the frequency, rate or extent of a signaling process.

Identifier: GO:0023057
Parent terms: is a regulation of signaling; is a negative regulation of biological process
Regulates: negatively regulates signaling
Child terms with annotated genes: negative regulation of receptor recycling (4); negative regulation of signal transduction (706); negative regulation of hormone secretion (25); negative regulation of synaptic transmission (9); negative regulation of retrograde trans-synaptic signaling by neuropeptide (1)
Aspect: biological process
Further genes annotated only to more specific terms: 738
Evidence codes: IEA electronic annotation

Genes annotated directly (2):
- PTEN (phosphatase and tensin homolog): involved in, IEA
- INHA (inhibin alpha subunit): involved in, IEA
